# positive regulation of protein monoubiquitination

Organism: Sus scrofa
Source: Gene Ontology annotations
Aspect: biological process
Evidence codes: IEA electronic annotation

Any process that activates or increases the frequency, rate or extent of protein monoubiquitination.

Genes annotated directly (2):
- BIRC2 (baculoviral IAP repeat containing 2): involved in, IEA
- FANCM (FA complementation group M): involved in, IEA

Identifier: GO:1902527
Synonyms: positive regulation of protein monoubiquitinylation; positive regulation of protein monoubiquitylation; up regulation of protein monoubiquitination; up regulation of protein monoubiquitinylation; up regulation of protein monoubiquitylation; up-regulation of protein monoubiquitination
Parent terms: is a positive regulation of protein ubiquitination; is a regulation of protein monoubiquitination
Regulates: positively regulates protein monoubiquitination
